# altered protein level during vegetative growth

Organism: Schizosaccharomyces pombe
Source: PomBase single-locus phenotype annotations
Further genes annotated only to more specific terms: 398

A cell phenotype in which the amount of protein measured in a cell differs from normal when the cell is in the vegetative growth phase of the life cycle. Total protein or a specific protein may be affected.

Genes whose perturbation gives this phenotype (1):
- pap1 (DNA-binding transcription factor, oxidative stress-responsive Pap1/Caf3): pap1delta (deletion, reporter gene assay) PMID:12521310

Identifier: FYPO:0001325
Synonyms: abnormal protein level during vegetative growth; altered cellular protein level during vegetative growth
Parent terms: is a altered protein level; is a altered level of substance in cell during vegetative growth
Child terms with annotated genes: decreased protein level during vegetative growth (280); increased protein level during vegetative growth (197); altered protein level during cellular response to hydrogen peroxide (14); altered protein level during cellular response to hypoxia (7); altered protein level during cellular response to zinc ion (3); normal protein level during mitotic G2 phase (3)
